Organism: Xenopus tropicalis
Source: Gene Ontology annotations
Aspect: biological process
Evidence codes: IBA biological aspect of ancestor

Genes annotated directly (1):
- parn (poly(A)-specific ribonuclease): involved in, IBA

GO term: siRNA 3'-end processing
The process of forming the mature 3' end of a siRNA molecule.
Identifier: GO:1990432
Synonyms: siRNA 3' end processing; small interfering RNA 3'-end processing
Parent terms: is a regulatory ncRNA 3'-end processing
